Organism: Xenopus tropicalis
Source: Alliance of Genome Resources disease annotations
Further genes annotated only to more specific terms: 349
Evidence codes: IEA electronic annotation

Associated genes (14):
- htr1a (5-hydroxytryptamine (serotonin) receptor 1A, G protein-coupled): implicated via orthology, IEA based on HTR1A (Hsa)
- calm1 (calmodulin 1 (phosphorylase kinase, delta)): marker via orthology, IEA based on CALM2 (Hsa)
- calm2 (calmodulin 2 (phosphorylase kinase, delta)): marker via orthology, IEA based on CALM2 (Hsa)
- cnr1 (cannabinoid receptor 1 (brain)): implicated via orthology, IEA based on CNR1 (Hsa)
- adra2a (adrenoceptor alpha 2A): implicated via orthology, IEA based on ADRA2A (Hsa)
- LOC101734993 (apolipoprotein L3-like): marker via orthology, IEA based on APOL2 (Hsa)
- nrg1 (neuregulin 1): implicated via orthology, IEA based on NRG1 (Hsa)
- drd4 (dopamine receptor D4): implicated via orthology, IEA based on DRD4 (Hsa)
- sema3b (semaphorin 3B): marker via orthology, IEA based on SEMA3B (Hsa)
- htr1b (5-hydroxytryptamine (serotonin) receptor 1B, G protein-coupled): implicated via orthology, IEA based on HTR1B (Hsa)
- LOC101730424 (apolipoprotein L6): marker via orthology, IEA based on APOL2 (Hsa)
- oxtr (oxytocin receptor): implicated via orthology, IEA based on OXTR (Hsa)
- slc6a4 (solute carrier family 6 (neurotransmitter transporter), member 4): implicated via orthology, IEA based on SLC6A4 (Hsa)
- crhbp (corticotropin releasing hormone binding protein): implicated via orthology, IEA based on CRHBP (Hsa)

Disease: substance abuse
A substance-related disorder that involves a maladaptive pattern of substance use leading to significant impairment in functioning.
Identifier: DOID:302
Synonyms: substance abuses
Parent terms: is a substance-related disorder
Child terms with annotated genes: opioid abuse (23); alcohol use disorder (321); amphetamine abuse (44); cocaine abuse (39); cannabis abuse (14)
